Disease: Multifocal Fibromuscular Dysplasia
Species: Homo sapiens
Database: Rat Genome Database disease ontology annotations
Description: Characterized histologically by medial fibroplasia and angiographically by multiple arterial stenoses with intervening mural dilations. Caused by heterozygous mutation in the COL5A1 gene on chromosome 9q34. (OMIM)
Identifier: DOID:9003323
Synonyms: FMDMF
Parent terms: is a Fibromuscular Dysplasia
Evidence codes: IAGP association of genotype and phenotype

Genes annotated directly (1):
- COL5A1 (collagen type V alpha 1 chain): IAGP from ClinVar; IAGP from OMIM; IAGP from ClinVar PMID:10796876; 5 more
